hsa-miR-101*
Homo sapiens, miRecords validated targets

Validated targets (2):
- ATM (ATM serine/threonine kinase): PMID 20617180
- PRKDC (protein kinase, DNA-activated, catalytic subunit): PMID 20617180
